Organism: Mus musculus
Source: Gene Ontology annotations
Aspect: biological process
Evidence codes: IBA biological aspect of ancestor; IDA direct assay; IEA electronic annotation; IGI genetic interaction; IMP mutant phenotype; ISO sequence orthology; ISS sequence or structural similarity; NAS non-traceable author statement

Genes annotated directly (18):
- Camk2a (calcium/calmodulin-dependent protein kinase II alpha): acts upstream of or within, IMP PMID:12629219
- Cask (calcium/calmodulin dependent serine protein kinase): involved in, IBA
- Cplx3 (complexin 3): acts upstream of or within, IDA PMID:15911881
- Cplx4 (complexin 4): acts upstream of or within, IDA PMID:15911881
- Fmr1 (fragile X messenger ribonucleoprotein 1): involved in, ISS; ISO
- Hcrt (hypocretin): involved in, IBA; ISO; IEA
- Ica1 (islet cell autoantigen 1): involved in, NAS PMID:11029035
- Kcnc3 (potassium voltage gated channel, Shaw-related subfamily, member 3): acts upstream of or within, IMP PMID:15610163
- Kcnc4 (potassium voltage gated channel, Shaw-related subfamily, member 4): acts upstream of or within, IMP PMID:15610163
- Mctp1 (multiple C2 domains, transmembrane 1): involved in, IBA
- Mctp2 (multiple C2 domains, transmembrane 2): involved in, IBA
- Mef2c (myocyte enhancer factor 2C): involved in, IMP (occurs in dentate gyrus of hippocampal formation) PMID:18599438
- Ngf (nerve growth factor): acts upstream of or within, IGI with Nf1 (regulates neurotransmitter secretion) PMID:16298082
- Prkn (parkin RBR E3 ubiquitin protein ligase): acts upstream of or within, IMP (regulates neurotransmitter secretion) PMID:12930822
- Snca (synuclein, alpha): acts upstream of or within, IMP (regulates neurotransmitter secretion) PMID:10707987; IMP (regulates neurotransmitter secretion) PMID:12388586; IMP (regulates neurotransmitter secretion) PMID:15510220; IGI with Sncg (regulates neurotransmitter secretion) PMID:18333965
- Sncaip (synuclein, alpha interacting protein (synphilin)): acts upstream of or within, ISO | involved in, ISS
- Sncg (synuclein, gamma): acts upstream of or within, IGI with Snca (regulates neurotransmitter secretion) PMID:18333965
- Tspoap1 (TSPO associated protein 1): involved in, ISS; IEA; ISO

Genes annotated directly: involved in, ISO (4):
Drd4, Edn3, Grm8, Ntrk2

Further genes annotated to more specific terms (101):
- Adora2a (adenosine A2a receptor)
- Pnkd (paroxysmal nonkinesiogenic dyskinesia)
- Slc4a8 (solute carrier family 4 (anion exchanger), member 8)
- Rap1a (Rap1a member of RAS oncogene family)
- Rab3a (RAB3A, member RAS oncogene family)
- Ppfia2 (protein tyrosine phosphatase, receptor type, f polypeptide (PTPRF), interacting protein (liprin), alpha 2)
- Git2 (GIT ArfGAP 2)
- Slc18a3 (solute carrier family 18 (vesicular monoamine), member 3)
- Ptgs2 (prostaglandin-endoperoxide synthase 2)
- Syt4 (synaptotagmin IV)
- Lrrk2 (leucine-rich repeat kinase 2)
- Npy (neuropeptide Y)
- Htr6 (5-hydroxytryptamine (serotonin) receptor 6)
- Tacr2 (tachykinin receptor 2)
- Ncs1 (neuronal calcium sensor 1)
- Unc13a (unc-13 homolog A)
- Bglap2 (bone gamma-carboxyglutamate protein 2)
- Gpr151 (G protein-coupled receptor 151)
- Htr2c (5-hydroxytryptamine (serotonin) receptor 2C)
- Stx1b (syntaxin 1B)
- Vps18 (VPS18 CORVET/HOPS core subunit)
- Sv2b (synaptic vesicle glycoprotein 2b)
- Htr1d (5-hydroxytryptamine (serotonin) receptor 1D)
- P2ry4 (pyrimidinergic receptor P2Y, G-protein coupled, 4)
- Tprg1l (transformation related protein 63 regulated 1 like)
- Bglap (bone gamma carboxyglutamate protein)
- Ggcx (gamma-glutamyl carboxylase)
- Htr1b (5-hydroxytryptamine (serotonin) receptor 1B)
- Kmo (kynurenine 3-monooxygenase)
- Cacnb4 (calcium channel, voltage-dependent, beta 4 subunit)
- Cacna1b (calcium channel, voltage-dependent, N type, alpha 1B subunit)
- Calm1 (calmodulin 1)
- Rims2 (regulating synaptic membrane exocytosis 2)
- Slc30a1 (solute carrier family 30 (zinc transporter), member 1)
- Syt2 (synaptotagmin II)
- Fbxl20 (F-box and leucine-rich repeat protein 20)
- Ptger4 (prostaglandin E receptor 4 (subtype EP4))
- Syt13 (synaptotagmin XIII)
- Slc38a2 (solute carrier family 38, member 2)
- Dnm1l (dynamin 1-like)
- Calm2 (calmodulin 2)
- Calm3 (calmodulin 3)
- Cadps
- Gpr158 (G protein-coupled receptor 158)
- Rap1b (RAS related protein 1b)
- Micu3 (mitochondrial calcium uptake family, member 3)
- Sphk1 (sphingosine kinase 1)
- Ptger2 (prostaglandin E receptor 2 (subtype EP2))
- Cacna1d (calcium channel, voltage-dependent, L type, alpha 1D subunit)
- Stx1a (syntaxin 1A (brain))
- Stxbp5 (syntaxin binding protein 5 (tomosyn))
- Baiap3 (BAI1-associated protein 3)
- Braf (B-Raf proto-oncogene, serine/threonine kinase)
- Rab5a (RAB5A, member RAS oncogene family)
- Git1 (GIT ArfGAP 1)
- Pfn2 (profilin 2)
- Rab3gap1 (RAB3 GTPase activating protein subunit 1)
- Cspg5 (chondroitin sulfate proteoglycan 5)
- Atp2a2 (ATPase, Ca++ transporting, cardiac muscle, slow twitch 2)
- Prkca (protein kinase C, alpha)
- Syt1 (synaptotagmin I)
- Chrna3 (cholinergic receptor, nicotinic, alpha polypeptide 3)
- P2ry2 (purinergic receptor P2Y, G-protein coupled 2)
- Rims1 (regulating synaptic membrane exocytosis 1)
- Syt5 (synaptotagmin V)
- Prkcb (protein kinase C, beta)
- Cacna1e (calcium channel, voltage-dependent, R type, alpha 1E subunit)
- Asic1 (acid-sensing ion channel 1)
- Npy1r (neuropeptide Y receptor Y1)
- Rims3 (regulating synaptic membrane exocytosis 3)
- Nf1 (neurofibromin 1)
- P2ry1 (purinergic receptor P2Y, G-protein coupled 1)
- P2rx7 (purinergic receptor P2X, ligand-gated ion channel, 7)
- Dvl1 (dishevelled segment polarity protein 1)
- P2rx2 (purinergic receptor P2X, ligand-gated ion channel, 2)
- Fbxo45 (F-box protein 45)
- Rims4 (regulating synaptic membrane exocytosis 4)
- Unc13b (unc-13 homolog B)
- Kcnh1 (potassium voltage-gated channel, subfamily H (eag-related), member 1)
- Cacna1a (calcium channel, voltage-dependent, P/Q type, alpha 1A subunit)
- Wnt7a (WNT family member 7A)
- Ppp1r9a (protein phosphatase 1, regulatory subunit 9A)
- Snap25 (synaptosomal-associated protein 25)
- Ppp3ca (protein phosphatase 3, catalytic subunit, alpha isoform)
- Snap29 (synaptosomal-associated protein 29)
- Sv2c (synaptic vesicle glycoprotein 2c)
- Rab11b (RAB11B, member RAS oncogene family)
- Syt8 (synaptotagmin VIII)
- Stxbp1 (syntaxin binding protein 1)
- Cdk5 (cyclin dependent kinase 5)
- Gper1 (G protein-coupled estrogen receptor 1)
- Dtnbp1 (dystrobrevin binding protein 1)
- Prepl (prolyl endopeptidase-like)
- Bcl2l1 (BCL2-like 1)
- Prkcg (protein kinase C, gamma)
- Nlgn1 (neuroligin 1)
- P2rx1 (purinergic receptor P2X, ligand-gated ion channel, 1)
- Syn1 (synapsin I)
- Gnao1 (guanine nucleotide binding protein, alpha O)
- Stxbp5l (syntaxin binding protein 5-like)
- Snapin (SNAP-associated protein)

GO term: regulation of neurotransmitter secretion
Any process that modulates the frequency, rate or extent of the regulated release of a neurotransmitter from a cell.
Identifier: GO:0046928
Parent terms: is a modulation of chemical synaptic transmission; is a regulation of neurotransmitter transport; is a regulation of secretion by cell
Regulates: regulates neurotransmitter secretion
Child terms with annotated genes: positive regulation of neurotransmitter secretion (31); regulation of acetylcholine secretion, neurotransmission (7); negative regulation of neurotransmitter secretion (11); regulation of glutamate secretion, neurotransmission (8); regulation of spontaneous neurotransmitter secretion (3); regulation of substance P secretion, neurotransmission (1); regulation of synaptic vesicle exocytosis (72)
